# Ercc6

Organism: Mus musculus
Source: miEAA, miRTarBase mature

microRNAs (25):
- mmu-miR-709
- mmu-miR-546
- mmu-miR-425-5p
- mmu-miR-1946a
- mmu-miR-3082-5p
- mmu-miR-329-3p
- mmu-miR-3065-5p
- mmu-miR-1199-5p
- mmu-miR-10a-5p
- mmu-let-7b-5p
- mmu-miR-19b-3p
- mmu-miR-706
- mmu-miR-339-5p
- mmu-miR-298-5p
- mmu-miR-3089-5p
- mmu-miR-1195
- mmu-miR-26a-5p
- mmu-miR-1955-5p
- mmu-miR-665-3p
- mmu-miR-10b-5p
- mmu-miR-362-3p
- mmu-miR-466q
- mmu-miR-876-5p
- mmu-miR-378a-3p
- mmu-miR-804
